Mef2a (myocyte enhancer factor 2A)
Mus musculus, ChIP-Atlas target genes

Method: ChIP-seq peaks within 1 kb of the transcription start site, averaged over public experiments; at most 1,000 genes are listed

Genes ranked by mean peak score (1000):
Asmt, Rapgef6, Oasl1, Hdac5, Ywhah, Mef2a, Ankrd40, Sspn, Klf6, Sil1, Jun, Rps29, Lat2, Kcnmb3, Per1, Klf7, Ppfia4, Snx16, Pdcd1, Sde2, Cd180, Dusp16, Dusp3, Cstad, Arf2,
Trim69, N4bp2l2, Hivep1, Dusp8, Pop5, Slco5a1, Klf11, Dguok, Zfp296, Rheb, Psmc3ip, Srpk3, Ccdc80, Apcs, Crem, Nme1, Map3k12, Rdm1, Rhob, Atp6v0a1, Sap30bp, Recql5, Phf11a, Slc17a9, Slc35a4,
Apbb3, Ubald2, Fli1, Phf11b, Tle4, Tomm40, Tcta, Rhoa, Ap1g1, Snx30, Nr4a2, Gtf3c6, Tob1, Cd36, Dus1l, Lrrc39, Plscr1, Plpp1, Drg2, Tmem266, Hdac9, Ptprc, Dyrk1a, Zfp708, Atf3,
Nfkbiz, Tex9, Yipf2, Uba7, Timm29, Ier2, Zfp984, Rpl41, Kcnk10, Mcrs1, Slc17a5, Med23, Ptp4a3, Dcp1a, 9430069I07Rik, Ms4a1, Dhx33, Nuf2, Fnbp4, Gbp7, Cltc, Cd53, Arsg, Or10j3b, Stat3,
Dhx8, Xtbd1, Klhl24, Eapp, Krr1, Osgepl1, Tnfrsf13b, Mcoln1, Tex14, Hivep3, Smim14, Mrpl39, Opa1, Sptb, Rps3a1, Slc39a13, Nek8, Ccdc57, Utp3, Ints12, Gstcd, Glrp1, Smg8, Mrpl44, Klhdc1,
Mrpl30, Mitd1, Dact3, Rpl27, Camk2a, Mad2l1, Htra2, Fam149b, Ecd, Sp110, Hdac6, Ccnl1, Galk2, Cops2, Taco1, Uspl1, Filip1l, Top3b, Mrps23, Mef2c, Actr2, Mrpl12, Ehbp1l1, Chordc1, Chchd5,
Mpp2, Tmem222, Lrrc59, D930020B18Rik, H2ac25, Exosc4, Fgd3, Mdm2, Mrpl1, Ube2j2, Ncbp3, Pacsin1, Ncbp2, Haspin, Ncbp2as2, Creb5, Sh3glb1, Cox14, Krtap3-2, Pin1, Gucy2g, Perm1, Zfp93, Vmp1, Zfp560,
Polr2g, Plekhm1, Adnp, Txnl4b, Dhx38, Cenpu, Psmd3, Prxl2c, Trp53rkb, Trip4, Sec22b, Pkd2l2, Ccdc17, Snx17, Eif2b4, H2bc4, H2ac6, Atad1, Rptor, Sphk2, Rpl18, Mgat1, Cnpy3, Vmn2r4, Lsg1,
Eif3g, Gimap6, Gtf2b, Slfn3, Tars2, Lmna, Pgls, Dffb, Cep104, Aaas, Mrps18c, Helq, Clca3a1, Tmem101, H4c14, Med6, Map4k1, Eif3k, Arhgap27, Atp5mc2, Pex3, Adat2, Cfl1, Tnni2, Cdca7,
Tnfaip3, Kcnj1, Ppp6r3, Kctd5, Ap2m1, Palb2, Ddx20, Dctn5, Ing4, Gusb, Ccar1, Art3, Arl4c, Fyco1, Mzb1, Il10rb, Hmgn1, Gvin1, Gvin2, Pgghg, Odad4, Mtg1, Prrg2, Nosip, Dpy19l4,
Pea15a, Ndufs7, Mrpl20, Amz2, Ift46, Bms1, H2ac19, H2ac18, Snrpc, Eftud2, Dnaaf19, Ptcd1, Pgap6, Nlrp10, Cpsf4, Virma, Cmas, Adprs, Spty2d1, Vps25, Nup153, Tut1, Tmem53, Akap10, Dynlt2a2,
Dynlt2a3, Tcte3, Ermard, Dnttip2, Nlrp1b, Uchl5, Ro60, Pcgf5, Slc35b1, Adam19, Psmd8, Slc25a45, Erp29, Cpsf1, Zc3h12a, Nudt15, Naca, Zfp24, Ciao3, Il16, Egr2, Dnajc11, H3c13, H2bc18, Gtpbp2,
Slc33a1, Togaram1, Klhl28, Stx16, Polq, Rps19bp1, Dcaf10, Cnot6l, Ppp4r3b, Dhrs7b, Cwc25, Sp2, Acp2, Tlr9, Nolc1, Polr2a, Cfap298, Apold1, Pde1b, Scrib, Rint1, Prmt5, Bod1l, F9, Ccdc107,
Bloc1s5, Cct8, Ccnt1, Rab33b, Nup54, Emid1, Gm13285, Eif2ak1, Dhrs13, Tmem229b, H1f8, Ddx56, Tex2, Snrpd3, Gucd1, Denr, Tjp3, H4c11, Vps18, Lrriq3, Fpgt, Erdr1x, Akr1b1, Sfi1, Gm13290,
Gm13289, Eps15, Psmb2, Dhx34, Mob4, Atad2, Ccnc, Srp19, Mtf2, Eif4e2, Grap2, Cyth1, Ccr7, Nvl, Srpk2, Sh3bp5, Septin8, Poldip3, Vps72, Gorasp2, Get1, Homer1, Dmap1, Rhot1, Got2,
Psmf1, Dram2, Cept1, Zfp91, Lpxn, Grcc10, Rpl22, Eif3f, Neurl4, Klhl20, 2810408A11Rik, Prkcsh, Odad3, Wfdc21, Fra10ac1, Ermardl2, H4c3, Crebzf, Pcbp2, Itga4, Dhx16, Polr1has, Polr1h, Heatr5a, Prelid3a,
Rpl26, Gbp3, Arid3a, Ppfibp2, Sugct, Mplkip, Ly86, Gpatch8, Nrros, Dennd4b, Stx18, Cep120, Ppp1r11, Myadml2, Tmem71, Atl2, Zfp882, Ube2z, Zfp607a, Gins4, Cacybp, Vps13d, Polr1b, Alyref2, Zcwpw2,
Dnajc16, Azi2, Arhgap17, 1600014C10Rik, Zfp811, Banp, Dnaaf6, Vps51, Usp30, Sec24a, Trap1, Slc9a1, Cdpf1, Endou, Zpbp2, Ermardl1, Cdiptos, Cdipt, Dph1, Tti2, Ptcd2, Mrps27, Polr2j, Cfap418, Nploc4,
Ddx24, Rpl38, Trmt2a, Ranbp1, Dhrs3, Gosr1, Ddx41, Sar1b, Psmg3, H4c12, Zfp541, Tmx4, Snrnp200, Cox7a2, Adrm1, 1810024B03Rik, Ric8a, Bet1l, Nlk, Rps7, Abi1, Aurkaip1, Rnf187, Btbd8, Rpl29,
Man1b1, Txlnb, Rbm34, Pold4, Mterf4, Kynu, Zfp455, Rpl5, Fbxo31, Edc4, Rad51ap2, Kmt2c, Kdsr, Rnf115, Psmb6, 4930453N24Rik, Ndufs2, Snrnp27, Irgm1, Cdk5rap1, Txnip, Phb2, Emg1, Psmb3, Bptf,
Rnf183, Kifc5b, Eif5a, Ptrh2, Ndufaf1, Ints10, Rmp24, Wdr70, Atg101, Isy1, Atxn7l1, Cxcr5, Zfp268, BC003965, Pmvk, Mrnip, Plpp6, Ap3s2, Spata6l, Cse1l, Slc25a10, Cct4, Vps28, Mrpl34, Ccdc126,
Slc44a2, 9930111J21Rik2, Rinl, Med4, Commd2, Lsm11, Exosc6, C1qbp, Slc3a2, Rnf185, Kansl3, Ddost, Tatdn3, P2rx1, Nsl1, Birc3, Med9, Kif2c, Ssbp1, LTO1, Med16, Pank3, Arhgap22, Mynn, Pold3,
Mff, Fbxo16, Esyt2, Grap, Tatdn2, Ccar2, Rbm17, Rbm28, Hjurp, Abca8b, A730008H23Rik, Tmem242, Polg, Ppip5k2, Gin1, 5730455P16Rik, Pcnp, Gtf2h3, Eif2b1, Tma16, Picalm, Tomm22, 9930111J21Rik1, Pdap1, Osbpl3,
Nsrp1, Ctnnb1, Bud31, Mnat1, Lsm5, Oscp1, Cdk5rap3, Bag6, Sv2b, Rrp1, Rbm25, Klhdc4, Furin, Tnfaip1, Ift20, Ripor2, Nfat5, Gfus, Siral2, Clec2f, Pigm, Ttc4, Smarcd2, A930018P22Rik, Surf6,
Parl, Limd2, Rbsn, Rgl2, Endov, Cdk11b, Syt11, Ppm1j, Knl1, Ap4e1, Wdfy4, Kcna7, Ess2, Rps20, Rbm45, U2surp, Thg1l, Tbc1d7, Wwp1, Mrpl58, H2bc8, H2ac8, Nt5c2, Irf9, Dusp12,
Bbs12, Fitm2, Tnfrsf8, Kdm3a, Tfpt, Prpf31, Mterf1a, Phf11d, Chmp6, Yars1, Trub2, S100pbp, Wdr45b, Tbc1d13, Mad2l1bp, Tecpr2, Cinp, Zbp1, Syt2, Ppil3, Nif3l1, Timm10, Tagap, Sf3a3, Mrps31,
Psmg1, H3c6, Gm13288, Spire1, Mettl25, Fbf1, Ccdc59, Nle1, Ninj2, Hlcs, Etfbkmt, Cstf1, Aurka, Eeig2, Ccdc88a, Klhdc2, Psmd6, Fbxw7, Sf3b4, Rpl23, AI467606, Trp53rka, Mterf1b, Bicral, BC004004,
Ube2v1, Phf12, Srp68, Rhobtb1, Nr3c1, Gmfb, A930033H14Rik, Prr14, Mtmr9, Prkrip1, Mzt2, Emc7, Nsfl1c, Api5, Slmap, Raf1, Ndufa12, Kansl1l, Tmem41b, Hnrnph1, Agbl5, Zbtb40, Tgif1, Ublcp1, Nat10,
Naaa, Akr1b10, Rpia, Cnep1r1, AI987944, Fbxo5, Tasl, Nudt13, H4c4, Dapp1, Zfp513, Josd2, Sh3gl1, Nbn, Gm38510, Diaph1, Ifi47, Ambra1, Ccl3, Treml2, Sec13, Gm5431, Ino80b, Dusp22, Ark2n,
Polr3b, Wrap53, Trp53, Irag2, Ddx52, Ccdc191, Znhit3, Mphosph10, Mcee, Mapk14, Cenpt, Tyw2, Pde8a, Osbpl7, Ist1, Speer1h, Zc3h11a, Zbed6, Ubxn1, Pxk, Pogz, Faf1, Blmh, Zfp408, Polr3e,
Gpn3, Fam216a, Speer1m, Tmem39a, Kbtbd7, Fbxw8, Tpm1, Srd5a3, Tinf2, Rpl9, Lias, Rfc4, Gpr31b, Zfp317, Nol11, Sirpa, Arl8b, Rufy1, Maz, Cr2, Camta1, Zfp148, Stk40, Sgk1, Rars2,
Orc3, Ints4, Ints1, H4c18, Vta1, Frg1, Cox20, Rlf, Med17, Trp63, Tmem106c, Stoml2, Ruvbl2, Nsa2, H3f3b, Gys1, Gfm2, Ca7, Snx18, Med27, Gm13272, Eif2b3, Zmpste24, Psmc2, Dgkg,
Rrp15, Rps17, Psd3, Itprip, Pigc, Mat2b, Lin54, 4930558K02Rik, Rsbn1, Rap1gap2, Nop14, Grk4, Ftdc2, Ppp6c, H4f16, Atp5mc1, Morc3, H2-L, H2-D1, Atg16l1, Mrpl21, Ighmbp2, Ddx46, Slc35b2, Ap2b1,
Abcf2, Rpp14, Pemt, Htd2, Fancd2, Emc3, Krt222, Cast, Trappc9, Acbd6, Zc3hc1, Cluh, Noc4l, Ddx51, Parp2, Zc3h10, Taf15, Rpl35a, Iqcg, Cops4, Rlbp1, Arl14ep, Ptch1, Nup214, Mettl9,
Gaa, Klhl18, Kif9, Dennd6b, G6pc3, Fam110a, Csn3, Rbm48, Pex1, Fbxw2, Dctpp1, Armc1, Zzz3, Eloc, Abhd8, Brd10, Lrrc8c, Iqch, Dusp2, Dock8, Aagab, Kdm3b, Pex12, Wwox, Taf3,
Zfp41, Or6b3, Ilf2, Ebi3, Man2c1, Psme4, Polm, Bank1, Cnot10, Birc5, Them4, Stn1, Rabgap1l, Mtif2, Gm13287, Cstf2t, Aasdh, Aacs, Tgfbr1, Selenof, Hs2st1, Ephx4, Tbpl1, Rsrc2, Rbbp7,
Rapgef1, Poglut2, Lrrc47, Kntc1, Bivm, Vamp4, Arl15, Psmd9, Pet117, Kat14, Il4i1, Matcap2, Zfp933, Tlr4, Runx1, Mien1, H2bc21, H2ac21, H2ac20, Gm13275, Trib2, Pafah2, Zbtb45, Tmed1, Stxbp4,
Nek4, Cox11, Cetn4, Calm1, Pcid2, Cul4a, Ap2a1, Ube2f, Tmbim4, St7, Lamp1, Cd2bp2, Ankle2, Slfn8, Msh6, Dock2, Tbck, Spring1, Rnft2, Psmd12, Clcn7, Aimp1, Ddx55, Usp36, Zfp335,
Vps45, Trim33, Snrpd1, Rc3h2, Pomt1, Dhcr7, Usp3, Ndufs3, Ndufa10, Kbtbd4, Casp4, Tubg2, Taf5, Hif1an, H4c9, Csnk1g2, Zfp113, Il2rg, Gba1, Wdr25, Wars1, Tedc1, Rad54l2, Paxx, H4c6,
Gspt1, Gm7592, Clcn4, Rpl11, Rnf139, Neurl2, Ctsa, Cdk12, Tob2, Spns1, Rbfa, Polr2e, Gem, Utp25, D16Ertd472e, Cox19, Atad2b, Skic3, Rrm1, Prr14l, Ndufv1, Gm14137, Arsk, Sec23ip, Prpf18
